Organism: Schizosaccharomyces pombe
Source: PomBase single-locus phenotype annotations

Genes whose perturbation gives this phenotype (2):
- wee1 (protein kinase Wee1): wee1-50 (amino_acid_mutation, Not assayed or wild type, Western blot assay) PMID:8799851
- cdc10 (DNA-binding transcription factor, MBF transcription factor complex subunit Cdc10): cdc10-129 (amino_acid_mutation, Not assayed or wild type, Western blot assay) PMID:8799851

Phenotype: protein absent from cell during mitotic G1 phase
A cell phenotype observed in the vegetative growth phase of the life cycle in which the amount of protein measured in a cell is too low to detect during G1 phase of the mitotic cell cycle. Total protein or a specific protein may be affected.
Identifier: FYPO:0006758
Synonyms: protein absent from cell during G1 phase during vegetative growth; protein absent from cell during G1 phase of mitotic cell cycle; undetectable cellular protein level during mitotic G1 phase
Parent terms: is a protein absent from cell during vegetative growth
